GO term: nucleoside kinase activity
Species: Bos taurus
Database: Gene Ontology annotations
Description: Catalysis of the reaction: ATP + nucleoside = ADP + nucleoside monophosphate.
Identifier: GO:0019206
Parent terms: is a phosphotransferase activity, alcohol group as acceptor; is a nucleobase-containing compound kinase activity
Child terms with annotated genes: adenosine kinase activity (1); uridine kinase activity (3); cytidine kinase activity (4)
Aspect: molecular function
Evidence codes: IDA direct assay

Genes annotated directly (1):
- NME2 (NME/NM23 nucleoside diphosphate kinase 2): enables, IDA (has input GDP(3-); has output GTP(4-)) PMID:12486123

Further genes annotated to more specific terms (5):
ADK, DCK, UCK1, UCK2, UCKL1
